Phenotype: colony size: decreased
Species: Nakaseomyces glabratus CBS 138
Database: Candida Genome Database phenotype annotations
Description: The size of colonies of cells growing on a solid substrate.

Genes whose perturbation gives this phenotype (3):
- ATP22 (Atp22p): null, haploid, classical genetics, grow as "petite" colonies PMID:38242855
- ATP3 (F1F0 ATP synthase subunit gamma): null, haploid, classical genetics, grow as "petite" colonies PMID:38242855
- PET117 (Pet117p): null, haploid, classical genetics PMID:20381373
